respiratory system
Homo sapiens, Harmonizome dataset TISSUES Text-mining Tissue Protein Expression Evidence Scores

A system of organs subserving the function of respiration and in air-breathing vertebrates consisting typically of the lungs and their nervous and circulatory supply and the channels by which these are continuous with the outer air. (BRENDA Tissue and Enzyme Source Ontology, BTO_0000203)

Set type: tissue
Association: protein-tissue associations from automated text-mining of biomedical literature
Measurement: association by text-mining

Genes (1647):
CFTR, ALB, TNF, TP53, EGFR, MPO, CD4, SFTPC, ELANE, SOD2, SCGB1A1, TGFB1, IL1B, CD79A, MUC5B, SFTPD, CXCL8, SFTPB, NKX2-1, HRAS, NRAS, KRAS, ACE, CAT, ICAM1,
IL6, MMP9, FN1, SMUG1, KNG1, TAC1, CASP3, AKT1, CSF2, MMP2, TLR4, GPX1, CCL2, ALK, MUC2, GPX4, GPX5, GSTA1, CYP1A1, GSTA3, GSTA2, GSTA4, MUC1, EML4, CDH1,
DNAH8, EDN1, ERBB2, PTGS2, ENO2, DECR1, CALCA, CRP, HMOX1, JUN, MMP12, CDKN2A, TSPO, CXCL10, MME, VEGFA, RNASE3, ITGAM, TLR2, PRTN3, IL4, LYZ, NOS3, PROS2P, PCNA,
CCL11, GRP, IL5, IL10, CCL3, IL2, ALPP, FLNC, BAX, KRT7, ALPG, ALPL, IL13, TIMP1, SERPINA1, STAT6, CCND1, AQP5, PLG, PTGDS, INS, STAT3, NAPSA, VIP, NFKBIA,
PLA2G1B, FHIT, CD34, SLPI, FGF7, NPS, NPR1, GUCY2C, CXCL1, CD44, ABCA3, VCAM1, SRC, MTOR, TSLP, HMGB1, GSR, C5AR1, CYP2B6, F3, PLAU, IL1A, EDNRA, GLB1, ANXA5,
KRT20, SMAD2, CAV1, PARP1, SFTPA1, HSPA4, RASSF1, TLR3, MET, ELN, CHGA, IFNA1, PCLAF, NR3C1, FGF10, IGF1, ADA, CLCA1, PDE4A, MMP1, SELP, TF, MYD88, CDKN1A, NPPA,
HBA2, CD68, LTF, BPIFA1, MSLN, GSTP1, HIF1A, CYP2E1, CCL17, FOXP3, BIRC5, DNTT, GSTM1, LOX, CCR3, NOS2, TEF, AGER, SMAD3, CDAN1, PPIG, KRT5, SERPINE1, F2, TIMP2,
THBD, CXCR2, CCN2, MUC4, CASP8, B4GALT5, SYP, CYP2A13, CYP1B1, CD86, SELE, SST, SFTPA2, CCL13, EPX, ACTG1, ADRB2, CXCL2, SERPINC1, ACTB, CCL5, CALM2, TERT, CALM3, CALM1,
PPARG, STAT1, NOTCH1, FGF2, AHR, CMA1, PTEN, ESR1, TNFRSF1A, POMC, TNFSF10, HBA1, SOD3, HRH1, CDK4, FLCN, CTSG, ACP3, FASLG, DCXR, CASP9, MMP7, FGF1, RIGI, NCAM1,
TACR2, ADCY2, SCNN1A, TXN, TACR1, HBE1, CYP1A2, AFP, ERCC1, FLT1, GOT2, ABCB1, FOS, CYP2A6, ACE2, FTL, TOP1, PLAT, FOXJ1, FTH1, PTHLH, PTGER4, TFF3, ABCC3, MAPK8,
STK11, BCL2L1, RARS1, IL17A, NFE2L2, MDM2, HPRT1, GAPDH, CXCL5, FBXO17, F8, H2AX, VWF, ADM, CTSB, CXCR3, HPGDS, PCSK9, SARS1, ATM, F2RL1, TG, RETNLB, GOT1, NQO1,
HTRA3, CCR2, CXCL9, ALOX5, CALB2, CXCL12, CDX2, MLX, OGG1, GATA3, ATP2C1, TGFB2, PIK3CA, TLR9, MYLK, MAPK14, PDGFB, RELA, G6PD, PDZD11, PDPN, TNC, CSN1S1, CYP2F1, SCNN1G,
TNFRSF1B, AREG, AQP1, GUSB, SCGB3A2, ANXA1, TJP1, ERBB3, KRT19, SELL, RAC1, CDK2, CCR5, WT1, POR, TYMS, MGAM, TSC2, CTSS, RAC3, TLR5, ITGAE, RNASEH2A, TRPV1, MMP8,
SHH, OCLN, PI3, BCL2, HDAC9, PDE5A, RB1, HSP90AA1, HPGD, EPHX1, TGFBR2, CAMP, HLA-B, MAPK3, TBXAS1, GCLC, HLA-C, PGF, SEBOX, ROS1, ZHX2, ITGAL, ACHE, CREB1, DEFB4A,
CRYZ, FOXA2, DNMT3B, GGT1, FOXM1, P2RY2, CARD17P, MYCL, SPP1, PGR, KRT18, UGT1A9, BCHE, LBR, CD40, UGT1A10, CCL20, FGFR2, ITGA2, TLR7, FOXF1, PTAFR, UGT1A7, KDR, UGT1A4,
IRF3, ODC1, MMP14, TGFBR1, MUC3A, EGR1, UGT1A5, CD80, CCL22, PRDX6, RARB, CCL24, MUC6, ASCL1, MX1, CCNB1, UGT1A8, HPR, IL1RN, S100A9, TBX21, HDAC2, IGF1R, LGALS7, RET,
PRF1, KRT14, EYA1, CXCR4, UGT1A1, ABCC1, LAP3, HP, MBTPS1, MIF, S100A8, ABCG2, CD40LG, MVP, CDH5, IGFBP3, CDH2, MRC1, ITGA4, HNRNPA2B1, GZMB, EIF2AK3, BMP4, NELFCD, SMAD4,
SERPINB1, GSTM2, CCR7, CYP3A4, UGT1A3, VEGFC, SMAD7, COL18A1, CTSD, BMPR2, IL2RA, FUT4, ARG1, IGF2, KRT8, CLCA2, CD69, PDGFRA, PRDX1, SCNN1B, TFF2, B2M, GSTT4, GSTT1, NLRP3,
NOS1, DUS2, LPCAT3, PXN, PTGIR, CNGA2, NGF, CLDN7, HSPD1, LGALS3, B3GAT1, PRDX5, KEAP1, MMP3, CADM1, BPI, MEFV, AQP3, DEFB1, TFPI, CYP4B1, TGFB3, PTGS1, CHRNA4, H3-3B,
H3-3A, CABIN1, CYSLTR2, DHFR, DUOX1, THY1, AVP, CLCA4, H3-7, ADAM33, PROM1, HBEGF, CYB5A, CD19, CHKA, FGFR1, ERBB4, PLA2G2A, EPCAM, GJA1, HGF, EDN3, HMGA2, CEACAM6, PTH,
DDIT3, IFNB1, MUC7, COL1A2, ANXA2, IDO1, IL18, SMPD1, SERPINH1, PLA2G10, EZR, MS4A2, SLC35A2, ANGPT2, NPY, DMBT1, ANGPT1, CXCL14, HSF4, LTB4R, FMO2, GSS, CYCS, RDH11, MYC,
TMTC1, DCN, RRM1, CLDN1, CCL7, ZEB1, DNMT1, PLA2G4A, HPSE, CHIA, COX5A, XPA, PDGFRB, TFRC, LEP, KIF5B, SUMF2, HOXA5, REN, AOC3, CXCL11, XRCC1, CP, CCL26, MGMT,
CIMIP1, CHEK1, CCL4, CXCR1, CTSC, S100A4, CD5, EDNRB, MMD, SOX2, IL9, HLA-A, CCL18, LGALS1, ESAM, PIGR, SOCS3, PTPN11, CTNND1, SLC2A1, ADAM17, PRKDC, SPRY1, XIAP, CDK1,
TBXA2R, PTGDR2, KLK1, PKM, PGRMC1, DPP4, CTSL, SCGB3A1, ATP12A, SPDEF, JAK2, CYP20A1, ATP4A, BCL2L11, FOSL1, CTLA4, PTGES, CALR, KAT5, MIR21, A1BG, DUOX2, CR1, GPR162, TAGLN,
IKBKB, MKI67, FPR2, SPG7, KLK3, CDH13, MPIG6B, TIMP3, TREM1, LPO, IFNA2, APP, HPS1, FOXA1, DDR2, ENO1, HNF4A, HDC, LBP, PHF13, NT5E, ADSL, PIK3C2A, PTPA, EPHX2,
TYRO3, TRPV4, IL1R1, GATA6, MGP, MSH2, CHRNA3, COL1A1, CCR1, TRPA1, CDKN1B, NPPC, ADH5, MLH1, SULT1A1, CCL8, FRY, PPP2R1B, DDX21, CHRM3, ANO1, TSC1, LCN2, TTR, THBS1,
CSN2, HDAC1, CDC42, NOD1, SERPINA4, SLC34A2, F7, BECN1, AKR1C3, FGF9, NOX4, CA2, ESR2, CA9, ECE1, AQP4, GNRH1, IL32, SP1, CNGA4, CD276, CLDN18, SIRT1, CLDN4, MB,
CAV2, MCM8, ERCC2, DNAH11, PROS1, TMEM54, DAPK1, HYAL2, EPHA2, S100A6, NOD2, CTNNB1, RPS6KB1, GRPR, PTPRD, F2R, GGT2P, C3, PER1, HOXB5, PRRC2A, C19orf48P, ITGB2, PTCH1, LY96,
MARCKS, BDKRB1, IVL, ROCK1, DNAI7, SLC44A2, VCAN, ARPP21, GCG, ROCK1P1, CLEC10A, SLC5A5, WWOX, CCR6, F9, CD46, RNASE2, MECP2, TLR1, SEMA3B, NR1I2, CTH, LARS1, MNX1, TOB1,
MIR17, CD82, PLAAT4, TFF1, REL, DNAH5, LCK, TRPC7, APOE, MAP2K1, KLKB1, MSN, CDK6, NEUROD1, GSN, DNASE1, CSF3, ACO2, GADD45A, IFNL1, IRF7, MMP13, CRLF2, HAS1, HSD11B2,
OSM, IARS1, CD99, VEGFD, PTGIS, CTRL, MAEA, MDK, CCL21, TBX1, RUNX3, BGN, GCLM, PIDD1, IFNG, DLL1, IRAK3, CHRNA5, BIRC3, EDA, CD59, CLNK, AGR2, GAST, RBM5,
ADAM8, PTPRC, TRAF6, ACVRL1, SIX1, CA4, KCNN4, ANK1, PTPN12, PRL, TYMP, ANO2, RETN, LAMP1, XPC, HSF1, CDON, SPHK1, CLEC3A, ATG5, PPARA, BRS3, FBN1, ITGB4, NTS,
WNT7B, JMJD6, HAND1, AMD1, TIPARP, AKR1B10, GLE1, KLF4, SCARB1, IL22, FBLN5, SALL4, CLEC2B, AKR1B1, XDH, SCARB2, KRT75, PPBP, SYK, BRCA1, PDZK1IP1, PRSS8, SPRR1B, MBL2, ZMYND10,
GPX2, GART, CALD1, LTA4H, AR, OPTN, CLDN3, FURIN, MAPK9, LAMB2, MED28, HNRNPC, ORMDL3, SRL, APOA1, B3GAT2, TGM2, GSTM3, RBP1, IRF1, CD9, FTSJ1, CD248, CTTN, FASN,
CD55, CELA3B, MMP10, IFNAR1, MLANA, AOC2, PSMC6, RDX, PGLYRP1, STC1, AMY2A, LTBP4, AMBP, DICER1, TARS1, CD36, NF1, HRH2, HNMT, ACKR5, FXYD5, SKP2, RHBG, SMOX, CYP2S1,
ANPEP, NPR3, CTSH, EBF1, DAP, SDC2, SRSF1, MEN1, CLCN3, EWSR1, SERPINF2, DNM2, SGK1, WNT2, SDC1, CD177, UGT1A6, SRY, BSG, LTA, OSTF1, INMT, TP63, ZNF135, MUC16,
IL3, BMI1, GPX3, SULT1A4, TMPRSS11D, HSPA8, NDRG1, HHIP, NR3C2, DDR1, ASPH, KCNMA1, EIF4EBP1, P2RX7, NOTCH4, ITGB6, KLF2, NCOA1, ADO, CTSK, IGFBP2, KITLG, TWIST1, BMP2, SAA1,
UGT2A1, LPCAT1, CX3CR1, CDSN, EIF4E, FSCN1, PPCS, PAOX, FOXP2, AIFM1, CYP2D6, PDLIM7, LATS2, MAVS, ETV4, NF2, JAK1, SS18, CHRNB4, KLF10, TMEM11, MAP1LC3B, MCRIP2, IL33, PPY,
CD6, RAG1, NRP1, TBP, CBS, KCNQ1, ALDH1A1, GLI1, IGHV3-30, XBP1, CSAD, SPARC, KRT13, GSK3B, HLA-DRB1, AKR1C4, ALDH3A1, CPVL, PKLR, AKR1C1, PRLR, TOP3A, TMPRSS2, CCN1, CCL19,
DNAI1, DCT, VCL, PIP, LTC4S, NAAA, CD63, NOX1, LDLR, ERCC4, SLC26A4, NOTCH3, SERPING1, LGALS4, ADRA1D, PRKN, H4C3, H4C2, H4C1, H4C6, H4C5, H4C4, H4C12, H4C11, H4C9,
H4C8, GAP43, H4C15, H4C14, TH, H4C13, H4C16, LYVE1, DYNLRB1, AGT, ITGAV, DES, CEACAM1, PDCD4, CDKN1C, HSH2D, CXCL13, SELENOS, SAT1, SERPINB6, S100A2, TLR8, SMARCA4, FCN2, ACKR1,
SLC25A16, HMGCR, ERAS, CD163, CLDN5, CYP2D7, NEDD9, MCAM, MAP2K3, GHRH, CD1D, CHI3L1, WIF1, NME2, GPRC5A, CALU, TGM1, BDNF, ITGB3, GFAP, ILK, NPTXR, NPY1R, MYLK3, ADRB1,
CLPTM1L, RAG2, FMO3, TFE3, CCK, TPT1, NES, S1PR1, CCND3, MGST1, PAX8, IL16, STAT2, IFNAR2, SERPINE2, LALBA, GOSR2, EFNA1, TXNRD1, MARCO, ABO, PYGM, GNA11, PROCR, PPP1R14A,
PDE4D, NGFR, FGFR4, BBS2, EDN2, CPN1, E2F4, CSN3, NEDD4L, DPEP1, ISG15, TMPRSS4, IRAK1, SMARCA2, MIB1, ID1, GNA15, EFEMP1, BRD4, ASNS, KLK11, S100A12, LTBP1, SEMA3F, SFRP1,
LPL, CNGB1, F12, EREG, PLK1, TCF21, SIGIRR, AXL, CDC25C, GNAS, ROBO1, ELAVL1, ITGA5, TYK2, SLC10A1, CD27, UNG, CRH, EZH2, MTAP, CD1C, FEN1, PER2, SRF, TUBA1A,
HSD11B1, MECOM, CD74, CCL1, MALT1, TIRAP, HPX, PYGL, PDYN, SLC11A2, VDR, GNGT2, TAP1, MGAT5, TYR, MAP4, MAPT, FLT4, ESM1, JUND, CPM, TICAM2, NHERF1, HNRNPDL, TRH,
PYGB, BPIFA2, IL24, ATP11A, F5, PTPRN2, CSH1, CCR8, CHRM2, SEC14L3, ROMO1, AKT2, DIABLO, XPNPEP2, FSCN2, POLI, BDKRB2, CSH2, GHRL, CAVIN1, PMEL, C3AR1, SSTR2, ELF3, TRIM37,
ABCA1, TRPC6, MAGEA3, AOX1, PRB3, CST4, NID1, WNT5A, TUBA1B, GDF15, GZMA, TRPM8, LDHA, ALOX15, XRCC6, SERPINB2, ATP6V0A1, PTPN3, MAP2, CD38, CEBPD, TNS1, CD209, TIA1, APAF1,
BIRC2, IL15, PTPRG, ADCY3, SLC17A5, CPA3, RALA, CCNE1, CYLD, FAM13A, BRMS1, CST3, BLOC1S6, XAGE1B, IDH2, GADD45G, TLR6, FST, PNMA2, FADD, HBB, PYCR1, GNAT3, BRMS1L, ATF3,
IRF6, MST1, GYPC, DPYD, ENG, RAC2, FSCN3, PIK3CG, UTS2, SLC5A7, CHIT1, NPPB, FMO4, VIPR1, ANG, PPP1R12A, RHAG, IL4R, F10, FOLH1, JAG1, NOTCH2, CSNK2A1, NFKBIB, CA6,
SULT1A3, AKR7A3, HAND2, NANOG, CASP7, CD83, ETS1, BIRC7, H2AC18, H2AC19, PAK1, SELPLG, CDCP1, DPYSL5, ATG7, RRM2, ANKRD11, NAMPT, TACR3, COPA, CILK1, DNMT3A, PLD2, TFAP2A, COL3A1,
RBL2, TXNL1, RAD51, HDGF, CD151, SIX5, SORD, TPM1, MCM7, BCKDHB, GPI, ERCC5, H2AC20, TPSAB1, RNASE1, CREBBP, FLNA, P2RY6, KLF6, SKP1, IFNA17, DCK, IGFBP1, IL17RC, STAT5A,
ARSH, SLC39A8, GREM1, RPS6KA1, CASR, SNAI1, CDIPT, DYRK1A, YY1, CX3CL1, NFAT5, ASS1, NME3, ARNT, TBX4, CCND2, SI, HMOX2, ADAM28, LTBP2, PPP1CA, LUM, YAP1, YBX1, IGFBP6,
CPB1, AKR1A1, NPRL2, LEPR, MYH11, NAT1, SOX9, HSD17B6, MAOA, UCP2, ADCY10, ZCCHC7, PSEN2, S100A7, INSR, FGFR3, FMO1, GLUL, LY75, CYP2J2, EHF, KMT2A, CALCRL, ALDH1L1, CBL,
CYGB, GP5, IGF2R, PLTP, SLC26A9, TFG, PLAUR, EEF2, RACK1, AGTR1, NUCLEOLIN, ADORA2A, SMO, IL31, IFNL2, NDUFS4, GADD45B, ANXA4, COPB1, ADCYAP1, TAS1R3, SLC22A20P, GRB2, PKN1, GCAT,
RECK, DEFB106B, LPAR2, CCR4, CANX, RPS6KA5, PPIA, ADORA3, DCLK3, GJB6, NAT2, PGK1, PRSS30P, MX2, IL17RB, ID3, PF4, FUT2, CSF1R, NMB, POLL, SPRY2, APLNR, NME4, ATR,
ASPSCR1, HK1, CXCL6, CSTA, MYCN, E2F1, UBA52, HLA-DPB1, EPAS1, CNN1, DKK3, HRH4, CTDSPL, AIRE, ELF5, LYN, MDH1, S1PR2, CXCR6, DCUN1D1, ITGA3, ETV3, CISH, HPD, TRPC1,
ID2, SQSTM1, XRCC3, KRT4, PLEK, HYKK, CDC25A, MTA1, ITGB8, ARHGEF12, DNAH9, FYN, SDF4, CD7, ST3GAL3, CEACAM5, ICAM3, MATN1, REG3G, DUSP6, YME1L1, IL33R, FMO5, ITGB1, NOTCH2NLA,
CACNA2D2, ISG20, CD24, ALDH2, EMILIN1, SULT2B1, DKK1, GSTM4, FOXP1, LGALS9, EPB41, GAL, TK1, SLC9A3, TNFSF13B, TRPM5, RBMS1, CYP2C9, NPC2, IL17F, FPR1, ALDH1A2, RPIA, MICA, FBN2,
WWTR1, SERPINA2, BMP7, GBA1, FCGRT, TNFRSF10B, PPP2CA, CEBPB, LIF, GLRX, CFP, EPO, PDGFA, AZU1, TPX2, ANOS1, GHR, BOC, TNFSF4, SERPINB3, NOG, MDH2, GYPA, F2RL3, MYO18B,
CCN4, CUL1, IRS1, STAB2, GLI2, NDUFC2, RPS6, CXADR, HSPG2, TSKU, IRAK4, PPP2R2A, CPA4, ADGRF5, MIR146A, PPP1CB, HSPA1A, MIR145, BTK, CFB, NMT1, IL12B, BLMH, HSP90B1, CLCN2,
TIAM1, NME1, ZEB2, CYBB, DLEC1, CYSLTR1, TIMP4, IL22RA1, IL2RG, FBLIM1, LCT, IGFBP7, CHAT, ATOH1, PTER, CDA, VIM, WNT3A, TGFBR3, ITGB7, PHC2, CXCL16, APEH, RIC8B, ANXA7,
MMP25, ELP1, PCYT1A, SSX1, HES5, ASAH1, ERN1, ATP11B, RAB3D, PREP, FCN1, ATIC, CD22, FBLL1, SLC6A7, ICAM2, FBL, HBD, MARK2, ALDH1A3, FLT3, PGM3, SAA2, AXIN1, CXCL3,
EGLN2, RICTOR, AHSG, BRCA2, ETFA, WAPL, BAP1, PPARD, NDUFAB1, TFPI2, IL6R, ZFYVE9, MC1R, SEMA4A, SMPD3, STRA6, SUCLG2, MAGEA1, DVL3, VIL1, PON1, CCDC39, TPSD1, ARRB1, PLA2G2D,
P4HB, MMP11, ABI3BP, ABHD14A, MRE11, MTHFR, UBE2K, PANX1, ITK, PCSK7, SFN, MNT, IL11, NEUROG1, AQP2, LPA, ENPP2, FUT3, IL17C, CA1, SERPIND1, AMFR, ADCY6, ITGA9, CBR3,
S1PR3, HOXB3, PLA2G6, IPO13, AK6, HDAC3, HLA-DMA, GCDH, SP3, HDAC6, CDKN2B, WASHC2C, CS, PYY, RRBP1, PLA2G5, PPP1CC, LAYN, FCN3, KRTAP1-3, SCN10A, PTN
